Curated Gene Ontology annotations of one organism
Evidence codes: IDA direct assay; IPI physical interaction

secoisolariciresinol dehydrogenase activity (molecular function, GO:0120529)
- Q94KL8 (Secoisolariciresinol dehydrogenase): enables, IDA PMID:11278426; enables, IDA PMID:16493463; enables, IDA PMID:15653677

lignan biosynthetic process (biological process, GO:0009807)
- Q94KL8: involved in, IDA PMID:11278426; involved in, IDA PMID:16493463; involved in, IDA PMID:15653677

protein homotetramerization (biological process, GO:0051289)
- Q94KL8: involved in, IPI with UniProtKB:Q94KL8 PMID:16493463

Organism: Podophyllum peltatum
